# Cobalt transport

Organism: Homo sapiens
Source: Human Protein Atlas

Genes (3):
- CBLIF (cobalamin binding intrinsic factor)
- TCN2 (transcobalamin 2)
- TCN1 (transcobalamin 1)
